Relations of Homo sapiens SLC9A1 in curated interaction databases, through Pathway Commons

SLC9A1 interacts with AKT1 (BioGRID) [PMID 27751915]; ANPEP (BioGRID) [PMID 34709727]; AOC3 (IntAct/BioGRID) [PMID 28514442, 33961781]; AP4S1 (IntAct/BioGRID) [PMID 26496610]; APEX1 (BioGRID) [PMID 28986522]; ARF6 (BioGRID) [PMID 34079125]; ARRB1 (BioGRID) [PMID 20855896]; ATP2A1 (BioGRID) [PMID 34079125]; B3GAT1 (BioGRID) [PMID 34079125]; BCAP31 (BioGRID) [PMID 34079125]; C1orf210 (BioGRID) [PMID 33961781]; C3orf52 (BioGRID) [PMID 33961781]; CA2 (BioGRID/HPRD) [PMID 12138085]; CALM1 (BioGRID) [PMID 12626508, 12809501]; CALM2 (BioGRID) [PMID 12626508, 12809501]; CALM3 (BioGRID) [PMID 12626508, 12809501]; CCDC107 (IntAct/BioGRID) [PMID 28514442, 33961781]; CCR6 (BioGRID) [PMID 33961781]; CDC42 (BioGRID) [PMID 31871319]; CDH1 (BioGRID) [PMID 25468996]; CFTR (IntAct) [PMID 26618866]; CHP1 (IntAct/BioGRID/HPRD) [PMID 8901634, 11350981, 12576672, 27751915, 31912575]; CHP2 (IntAct/BioGRID/HPRD) [PMID 12576672, 16710297, 31912575, 33961781]; COA3 (BioGRID) [PMID 33961781]; CRLF2 (BioGRID) [PMID 33961781].
SLC9A1 interacts with CX3CL1 (BioGRID) [PMID 33961781]; DAXX (BioGRID) [PMID 18003619]; DGCR2 (BioGRID) [PMID 33961781]; DIRAS3 (BioGRID) [PMID 34079125]; EMD (BioGRID) [PMID 34079125]; ENO1 (BioGRID) [PMID 27751915]; ENTREP1 (IntAct/BioGRID) [PMID 26186194, 28514442]; ESR1 (IntAct/BioGRID) [PMID 31527615]; EZR (HPRD) [PMID 15096511]; FAXC (BioGRID) [PMID 33961781]; FNDC5 (IntAct/BioGRID) [PMID 28514442, 33961781]; FUT1 (IntAct/BioGRID) [PMID 28514442, 33961781]; GALNT6 (IntAct/BioGRID) [PMID 28514442]; GALNT7 (IntAct/BioGRID) [PMID 28514442, 33961781]; GJD3 (BioGRID) [PMID 34079125]; GPR151 (BioGRID) [PMID 33961781]; HRAS (BioGRID) [PMID 30639242]; HSD17B11 (BioGRID) [PMID 34079125]; HSD3B7 (BioGRID) [PMID 34079125]; HSP90AA1 (BioGRID) [PMID 27751915]; HSPA4 (BioGRID) [PMID 27751915]; HTR3B (BioGRID) [PMID 33961781]; IGF2R (BioGRID) [PMID 33961781]; IL2RA (BioGRID) [PMID 33961781]; IPPK (IntAct/BioGRID) [PMID 28514442, 33961781].
SLC9A1 interacts with KCNE3 (BioGRID) [PMID 33961781]; KRAS (IntAct/BioGRID) [PMID 30194290, 30639242, 34079125]; LAMP3 (BioGRID) [PMID 34079125]; LHFPL4 (BioGRID) [PMID 33961781]; LMAN1 (BioGRID) [PMID 34079125]; LPAR1 (IntAct/BioGRID) [PMID 26186194, 28514442, 33961781]; LRRC55 (BioGRID) [PMID 33961781]; LYPD3 (IntAct/BioGRID) [PMID 26186194, 28514442, 33961781]; MAP3K14 (BioGRID) [PMID 11369779]; MAP3K7 (IntAct) [PMID 20936779]; MAP4K4 (IntAct/BioGRID/HPRD) [PMID 11369779, 20936779]; MAPK1 (HPRD) [PMID 15253667]; MAPK14 (HPRD) [PMID 11604491]; MDFI (IntAct/BioGRID/HPRD) [PMID 16189514]; MSN (HPRD) [PMID 15096511]; NEDD4 (BioGRID) [PMID 20855896]; NRAS (IntAct/BioGRID) [PMID 30194290, 30639242]; OPRL1 (BioGRID) [PMID 33961781]; OTULINL (BioGRID) [PMID 31056421]; PANX1 (BioGRID) [PMID 34079125]; PTGER3 (IntAct/BioGRID) [PMID 26186194, 28514442, 33961781]; PTGFRN (BioGRID) [PMID 33961781]; PTGIR (IntAct/BioGRID) [PMID 28514442, 33961781]; RAB2A (BioGRID) [PMID 34079125]; RAB35 (BioGRID) [PMID 34079125].
SLC9A1 interacts with RAC1 (BioGRID) [PMID 31871319]; RAC2 (BioGRID) [PMID 31871319]; RAC3 (BioGRID) [PMID 31871319]; RDX (HPRD) [PMID 15096511]; RHOA (BioGRID) [PMID 31871319]; RHOB (BioGRID) [PMID 31871319, 34079125]; RHOC (BioGRID) [PMID 31871319]; RHOD (BioGRID) [PMID 31871319]; RHOF (BioGRID) [PMID 31871319]; RHOG (BioGRID) [PMID 31871319]; RHOH (BioGRID) [PMID 31871319]; RHOJ (BioGRID) [PMID 31871319]; RHOQ (BioGRID) [PMID 31871319]; RND2 (BioGRID) [PMID 31871319]; ROCK1 (BioGRID) [PMID 26819309]; RPN1 (BioGRID) [PMID 32788342, 34079125]; RPN2 (BioGRID) [PMID 34079125]; RPS6KA6 (BioGRID) [PMID 22939629]; SEC61B (BioGRID) [PMID 34079125]; SEC62 (BioGRID) [PMID 34079125]; SEMA7A (IntAct/BioGRID) [PMID 28514442, 33961781]; SLC20A1 (IntAct/BioGRID) [PMID 28514442]; SLC22A2 (BioGRID) [PMID 33961781]; SLCO4C1 (BioGRID) [PMID 33961781]; SLCO6A1 (IntAct/BioGRID) [PMID 28514442, 33961781].
SLC9A1 interacts with ST7 (BioGRID) [PMID 29395067]; STRA6 (BioGRID) [PMID 33961781]; STX4 (BioGRID) [PMID 34079125]; STX7 (BioGRID) [PMID 34079125]; TCTN2 (IntAct/BioGRID) [PMID 28514442, 33961781]; TCTN3 (IntAct/BioGRID) [PMID 26638075]; TESC (IntAct/BioGRID/HPRD) [PMID 11696366, 12809501, 30287853, 31912575]; TMEM17 (IntAct/BioGRID) [PMID 26638075]; TMPRSS11B (BioGRID) [PMID 34709727]; TMPRSS4 (BioGRID) [PMID 34709727]; TMT1A (BioGRID) [PMID 34079125]; TTYH1 (BioGRID) [PMID 33961781]; UBE2I (IntAct) [PMID 20936779]; WNK1 (BioGRID) [PMID 20936779]; YWHAB (IntAct/HPRD) [PMID 11279064, 16717153]; YWHAZ (IntAct) [PMID 11279064]; ZFPL1 (BioGRID) [PMID 34079125].